Phenotype: Metaphyseal chondrodysplasia
Organism: Homo sapiens
Source: Human Phenotype Ontology gene annotations
An abnormality of skeletal development characterized by a disturbance of the metaphysis and its histological structure with relatively normal epiphyses and vertebrae.
Identifier: HP:0005871
Parent terms: is a Metaphyseal dysplasia

Genes with this phenotype in their diseases (14):
- SRP54 (signal recognition particle 54): Shwachman-Diamond syndrome 1 (OMIM:260400)
- GPX4 (glutathione peroxidase 4): Spondylometaphyseal dysplasia, Sedaghatian type (ORPHA:93317, very frequent)
- ALG3 (ALG3 alpha-1,3- mannosyltransferase): ALG3-CDG (ORPHA:79321, very rare)
- FGFR3 (fibroblast growth factor receptor 3): Severe achondroplasia-developmental delay-acanthosis nigricans syndrome (ORPHA:85165, very frequent)
- HDAC6 (histone deacetylase 6): X-linked dominant chondrodysplasia, Chassaing-Lacombe type (ORPHA:163966, very frequent)
- MMP13 (matrix metallopeptidase 13): metaphyseal chondrodysplasia, Spahr type (OMIM:250400); Metaphyseal chondrodysplasia, Spahr type (ORPHA:2501, very frequent)
- AIFM1 (apoptosis inducing factor mitochondria associated 1): Leukoencephalopathy-spondyloepimetaphyseal dysplasia syndrome (ORPHA:83629, very frequent)
- DNAJC21 (DnaJ heat shock protein family (Hsp40) member C21): Shwachman-Diamond syndrome 1 (OMIM:260400); Shwachman-Diamond syndrome (ORPHA:811, occasional)
- EFL1 (elongation factor like GTPase 1): Shwachman-Diamond syndrome (ORPHA:811, occasional)
- RMRP (RNA component of mitochondrial RNA processing endoribonuclease): Cartilage-hair hypoplasia (ORPHA:175, very frequent)
- CWC27 (CWC27 spliceosome associated cyclophilin): metaphyseal chondrodysplasia-retinitis pigmentosa syndrome (OMIM:250410); Brachydactyly-short stature-retinitis pigmentosa syndrome (ORPHA:166035, occasional)
- COL10A1 (collagen type X alpha 1 chain): Schmid metaphyseal chondrodysplasia (OMIM:156500)
- SBDS (SBDS ribosome maturation factor): Shwachman-Diamond syndrome 1 (OMIM:260400); Shwachman-Diamond syndrome (ORPHA:811, occasional)
- PTH1R (parathyroid hormone 1 receptor): metaphyseal chondrodysplasia, Jansen type (OMIM:156400)
